Organism: Homo sapiens
Source: SynGO expert annotations, shown on human orthologs

Genes annotated directly (4):
- EEF2K (eukaryotic elongation factor 2 kinase): (Cultured neurons, RNAi / shRNA, Over-expression, Confocal, Western blot) PMID 20427644
- ELAVL4 (ELAV like RNA binding protein 4): (Cultured neurons, Over-expression, Confocal) PMID 25692578
- NGDN (neuroguidin): (Cultured neurons, RNAi / shRNA, Confocal, Western blot) PMID 22727665
- TENT2 (terminal nucleotidyltransferase 2): (Cultured neurons, RNAi / shRNA, Confocal, Western blot) PMID 22727665

Synaptic term: regulation of translation at postsynapse
Identifier: GO:0140245
Parent terms: under translation at postsynapse
